Organism: Danio rerio
Source: FishEnrichr library GO Molecular Function 2018
Set type: genes annotated to a Gene Ontology molecular function

Genes (145):
- arid3a (AT-rich interaction domain 3A)
- arid3b (AT-rich interaction domain 3B)
- barhl1a (BarH like homeobox 1a)
- barhl1b (BarH like homeobox 1b)
- barhl2 (BarH like homeobox 2)
- barx1 (BARX homeobox 1)
- barx2 (BARX homeobox 2)
- bcl11ba (BCL11 transcription factor B a)
- bcl11bb (BCL11 transcription factor B b)
- camta1a (calmodulin binding transcription activator 1a)
- camta1b (calmodulin binding transcription activator 1b)
- camta2 (calmodulin binding transcription activator 2)
- dbpa (D-box binding PAR bZIP transcription factor a)
- dbpb (D-box binding PAR bZIP transcription factor b)
- ddit3 (DNA damage inducible transcript 3)
- ebf1a (EBF transcription factor 1a)
- ebf1b (EBF transcription factor 1b)
- ebf2 (EBF transcription factor 2)
- ebf3a (EBF transcription factor 3a)
- ebf3b (EBF transcription factor 3b)
- fezf2 (FEZ family zinc finger 2)
- foxk1 (forkhead box K1)
- foxk2
- gata1a (GATA binding protein 1a)
- gata1b (GATA binding protein 1b)
- gata2a (GATA binding protein 2a)
- gata2b (GATA binding protein 2b)
- gata3 (GATA binding protein 3)
- gata4 (GATA binding protein 4)
- gata5 (GATA binding protein 5)
- gata6 (GATA binding protein 6)
- gcm2 (GCM transcription factor 2)
- helt (helt bHLH transcription factor)
- hey1 (hes related family bHLH transcription factor with YRPW motif 1)
- hey2 (hes related family bHLH transcription factor with YRPW motif 2)
- heyl (hes related family bHLH transcription factor with YRPW motif like)
- hlfa (HLF transcription factor, PAR bZIP family member a)
- hlfb (HLF transcription factor, PAR bZIP family member b)
- hoxa4a (homeobox A4a)
- hoxa5a (homeobox A5a)
- hoxb4a (homeobox B4a)
- hoxb5a (homeobox B5a)
- hoxb5b (homeobox B5b)
- hoxb6a (homeobox B6a)
- hoxb6b (homeobox B6b)
- hoxb7a (homeobox B7a)
- hoxc4a (homeobox C4a)
- hoxc5a (homeobox C5a)
- hoxc6a (homeobox C6a)
- hoxc6b (homeobox C6b)
- hoxd4a (homeobox D4a)
- irf2bp1 (interferon regulatory factor 2 binding protein 1)
- irf2bp2a (interferon regulatory factor 2 binding protein 2a)
- irf2bp2b (interferon regulatory factor 2 binding protein 2b)
- irf2bpl (interferon regulatory factor 2 binding protein like)
- irf4a (interferon regulatory factor 4a)
- LOC100334756
- LOC101883594
- LOC101883959
- LOC103911606
- mef2aa (myocyte enhancer factor 2aa)
- mef2ab (myocyte enhancer factor 2ab)
- mef2b (myocyte enhancer factor 2b)
- mef2ca (myocyte enhancer factor 2ca)
- mef2cb (myocyte enhancer factor 2cb)
- mef2d (myocyte enhancer factor 2d)
- meox1 (mesenchyme homeobox 1)
- meox2a (mesenchyme homeobox 2a)
- meox2b (mesenchyme homeobox 2b)
- mespaa (mesoderm posterior aa)
- mespab (mesoderm posterior ab)
- mespba (mesoderm posterior ba)
- mespbb (mesoderm posterior bb)
- msgn1 (mesogenin 1)
- myf5 (myogenic factor 5)
- myf6 (myogenic factor 6)
- myod1 (myogenic differentiation 1)
- myog (myogenin)
- myt1a (myelin transcription factor 1a)
- myt1b (myelin transcription factor 1b)
- myt1la (myelin transcription factor 1-like, a)
- nr4a1 (nuclear receptor subfamily 4, group A, member 1)
- nr4a2a (nuclear receptor subfamily 4, group A, member 2a)
- nr4a2b (nuclear receptor subfamily 4, group A, member 2b)
- nr4a3 (nuclear receptor subfamily 4, group A, member 3)
- onecut1 (one cut homeobox 1)
- onecut2 (one cut homeobox 2)
- onecut3a (one cut homeobox 3a)
- onecutl (one cut domain, family member, like)
- pitx1 (paired-like homeodomain 1)
- pitx2 (paired-like homeodomain 2)
- pitx3 (paired-like homeodomain 3)
- prdm2a (PR domain containing 2, with ZNF domain a)
- prdm2b (PR domain containing 2, with ZNF domain b)
- prdm4 (PR domain containing 4)
- rbpja (recombination signal binding protein for immunoglobulin kappa J region a)
- rbpjb (recombination signal binding protein for immunoglobulin kappa J region b)
- rbpjl (recombination signal binding protein for immunoglobulin kappa J region-like)
- si:ch211-130m23
- si:ch211-262e15
- si:dkey-210j14
- six1a (SIX homeobox 1a)
- six1b (SIX homeobox 1b)
- six2a (SIX homeobox 2a)
- six2b (SIX homeobox 2b)
- six3a (SIX homeobox 3a)
- six3b (SIX homeobox 3b)
- six4a (SIX homeobox 4a)
- six4b (SIX homeobox 4b)
- six5 (SIX homeobox 5)
- six6a (SIX homeobox 6a)
- six6b (SIX homeobox 6b)
- six7 (SIX homeobox 7)
- six9 (SIX homeobox 9)
- sox10 (SRY-box transcription factor 10)
- sox11a (SRY-box transcription factor 11a)
- sox11b (SRY-box transcription factor 11b)
- sox1a (SRY-box transcription factor 1a)
- sox1b (SRY-box transcription factor 1b)
- sox2 (SRY-box transcription factor 2)
- sox4a (SRY-box transcription factor 4a)
- sox4b (SRY-box transcription factor 4b)
- sox8a (SRY-box transcription factor 8a)
- sox8b (SRY-box transcription factor 8b)
- sox9a (SRY-box transcription factor 9a)
- sox9b (SRY-box transcription factor 9b)
- ssbp2b (single stranded DNA binding protein 2b)
- ssbp3a (single stranded DNA binding protein 3a)
- ssbp3b (single stranded DNA binding protein 3b)
- ssbp4 (single stranded DNA binding protein 4)
- tardbp
- tardbpa (TAR DNA binding protein a)
- tcf21 (transcription factor 21)
- tefa (TEF transcription factor, PAR bZIP family member a)
- tefb (TEF transcription factor, PAR bZIP family member b)
- zbtb17 (zinc finger and BTB domain containing 17)
- zgc:110158 (zgc:110158)
- zgc:113220 (zgc:113220)
- zic2a (zic family member 2 (odd-paired homolog, Drosophila), a)
- zic2b (zic family member 2 (odd-paired homolog, Drosophila) b)
- zic3 (zic family member 3 heterotaxy 1 (odd-paired homolog, Drosophila))
- znf143b (zinc finger protein 143b)
- znf219 (zinc finger protein 219)
- znf296 (zinc finger protein 296)
- znf750 (zinc finger protein 750)

Set: transcriptional activator activity, RNA polymerase II transcription regulatory region sequence-specific binding (GO:0001228)
